GO term: vesicle
Organism: Rattus norvegicus
Source: Gene Ontology annotations
Aspect: cellular component
Further genes annotated only to more specific terms: 2254
Evidence codes: IBA biological aspect of ancestor; IDA direct assay; IEA electronic annotation; ISO sequence orthology; ISS sequence or structural similarity; TAS traceable author statement
Any small, fluid-filled, spherical organelle enclosed by membrane.
Identifier: GO:0031982
Parent terms: is a membrane-bounded organelle
Child terms with annotated genes: vesicle membrane (1018); vesicle lumen (23); intracellular vesicle (2198); extracellular vesicle (206)

Genes annotated directly (60):
- Bmp4 (bone morphogenetic protein 4): located in, IDA PMID:18758911
- Cend1 (cell cycle exit and neuronal differentiation 1): colocalizes with, IEA | located in, ISO
- Kcne3 (potassium voltage-gated channel subfamily E regulatory subunit 3): located in, ISS; IEA
- Slc12a3 (solute carrier family 12 member 3): located in, IDA PMID:16554416
- Dpp7 (dipeptidylpeptidase 7): is active in, IBA | located in, ISO
- Pln (phospholamban): located in, IDA PMID:12403631
- Lnpep (leucyl and cystinyl aminopeptidase): located in, IDA PMID:12709058
- Cacfd1 (calcium channel flower domain containing 1): is active in, IEA; ISO | located in, ISS; IEA; ISO
- Ibsp (integrin-binding sialoprotein): located in, IDA PMID:18758911
- Rab38 (RAB38, member RAS oncogene family): located in, IDA PMID:11337364; IEA
- Ywhag (tyrosine 3-monooxygenase/tryptophan 5-monooxygenase activation protein, gamma): located in, IDA PMID:21454690
- Crhr1 (corticotropin releasing hormone receptor 1): located in, IDA PMID:12911751
- Akt2 (AKT serine/threonine kinase 2): located in, IDA PMID:9880520
- Sparc (secreted protein acidic and cysteine rich): located in, IDA PMID:18758911
- Bglap (bone gamma-carboxyglutamate protein): located in, IDA PMID:18758911
- Kcnc2 (potassium voltage-gated channel subfamily C member 2): located in, IDA PMID:15488478
- Klc1 (kinesin light chain 1): located in, IDA PMID:14970196
- Slc2a4 (solute carrier family 2 member 4): located in, IDA PMID:11489215
- Spp1 (secreted phosphoprotein 1): located in, IDA PMID:18758911
- Slc47a1 (solute carrier family 47 member 1): located in, IDA PMID:17047166
- Ace (angiotensin I converting enzyme): located in, IDA PMID:2841539
- Ece1 (endothelin converting enzyme 1): located in, IDA PMID:9449382
- Coro1c (coronin 1C): colocalizes with, IEA | located in, ISO
- A3galt2 (alpha 1,3-galactosyltransferase 2): is active in, IBA | located in, IDA PMID:17206613
- Nrxn1 (neurexin 1): located in, ISS (part of hippocampal pyramidal neuron; part of neuronal cell body); ISO
- Bmp7 (bone morphogenetic protein 7): located in, IDA PMID:18758911
- Slc1a1 (solute carrier family 1 member 1): located in, IDA PMID:17868307; ISO
- Clic4 (CLIC family member 4): located in, TAS PMID:10793131
- Ryr1 (ryanodine receptor 1): located in, IDA PMID:18005397
- Vegfa (vascular endothelial growth factor A): located in, IDA PMID:18758911
- Anxa2 (annexin A2): located in, IDA PMID:19193640
- Cav3 (caveolin 3): located in, IDA PMID:11884374
- Mapk8 (mitogen-activated protein kinase 8): located in, IDA PMID:16618812
- Pafah1b1 (platelet-activating factor acetylhydrolase 1b, regulatory subunit 1): located in, IDA PMID:11056530
- Lim2 (lens intrinsic membrane protein 2): located in, IDA PMID:11532191
- Oprd1 (opioid receptor, delta 1): located in, IDA PMID:9183814
- Syt11 (synaptotagmin 11): located in, IDA (part of neuron; part of dorsal root ganglion) PMID:26589353; ISS; ISO
- Slc34a1 (solute carrier family 34 member 1): is active in, IBA | located in, ISO
- Tbc1d4 (TBC1 domain family, member 4): located in, IDA PMID:21454690
- Cst3 (cystatin C): is active in, IBA | located in, IDA PMID:10950881
- Bmp1 (bone morphogenetic protein 1): located in, IDA PMID:18758911
- Ifngr1 (interferon gamma receptor 1): located in, IDA PMID:10640190
- Npff (neuropeptide FF-amide peptide precursor): located in, IDA PMID:1924889
- Pf4 (platelet factor 4): located in, IDA PMID:2379543
- Pld1 (phospholipase D1): located in, IDA PMID:18344600
- Bmp2 (bone morphogenetic protein 2): located in, IDA PMID:18758911
- F7 (coagulation factor VII): located in, IDA PMID:4307182
- Bmp6 (bone morphogenetic protein 6): located in, IDA PMID:18758911
- Gak (cyclin G associated kinase): is active in, IBA | located in, ISO
- Mttp (microsomal triglyceride transfer protein): located in, IDA PMID:15383310
- Pla2g4f (phospholipase A2, group IVF): is active in, IBA | located in, IEA; ISO
- Stmn2 (stathmin 2): located in, IDA PMID:16618812
- Bmp5 (bone morphogenetic protein 5): located in, IDA PMID:18758911
- Bmp3 (bone morphogenetic protein 3): located in, IDA PMID:18758911
- Pacrg (parkin coregulated): is active in, IBA | located in, IEA; ISO
- Sybu (syntabulin): colocalizes with, IEA | located in, IDA PMID:22975310; ISO
- Si (sucrase-isomaltase): located in, IDA PMID:8410378
- Cd2ap (CD2-associated protein): is active in, IBA; ISO | located in, ISO
- Ocm (oncomodulin): located in, IDA (part of macrophage) PMID:16699509
- Lrpap1 (LDL receptor related protein associated protein 1): located in, IDA PMID:8223699

Genes annotated directly: located in, ISS; IEA; ISO (5):
- Picalm (phosphatidylinositol binding clathrin assembly protein)
- Has2 (hyaluronan synthase 2)
- Cyb561d2 (cytochrome b561 family, member D2)
- Trappc4 (trafficking protein particle complex subunit 4)
- Wdr54 (WD repeat domain 54)

Genes annotated directly: located in, ISS; ISO (10):
- Als2 (alsin Rho guanine nucleotide exchange factor ALS2)
- Arhgef2 (Rho/Rac guanine nucleotide exchange factor 2)
- Dctn2 (dynactin subunit 2)
- Dync1i1 (dynein cytoplasmic 1 intermediate chain 1)
- Dync1i2 (dynein cytoplasmic 1 intermediate chain 2)
- Grn (granulin precursor)
- Kif5b (kinesin family member 5B)
- Pik3c2a (phosphatidylinositol-4-phosphate 3-kinase, catalytic subunit type 2 alpha)
- Prrt2 (proline-rich transmembrane protein 2)
- Vps26a (VPS26 retromer complex component A)

Genes annotated directly: located in, IEA; ISO (26):
- Tspan4 (tetraspanin 4)
- Atp13a2 (ATPase cation transporting 13A2)
- Rabgef1 (RAB guanine nucleotide exchange factor 1)
- Slc30a7 (solute carrier family 30 member 7)
- Ripk2 (receptor-interacting serine-threonine kinase 2)
- Rin3 (Ras and Rab interactor 3)
- Vti1b
- Rab29 (RAB29, member RAS oncogene family)
- Appl2 (adaptor protein, phosphotyrosine interacting with PH domain and leucine zipper 2)
- Ggt1 (gamma-glutamyltransferase 1)
- Lgr6 (leucine-rich repeat-containing G protein-coupled receptor 6)
- Gigyf2 (GRB10 interacting GYF protein 2)
- Npc1 (NPC intracellular cholesterol transporter 1)
- Nod2 (nucleotide-binding oligomerization domain containing 2)
- Rab11a (RAB11a, member RAS oncogene family)
- Kif9 (kinesin family member 9)
- Pkd1 (polycystin 1, transient receptor potential channel interacting)
- Slc2a1 (solute carrier family 2 member 1)
- Anxa7 (annexin A7)
- Slc24a4 (solute carrier family 24 member 4)
- Snx1 (sorting nexin 1)
- Calm2 (calmodulin 2)
- Syt4 (synaptotagmin 4)
- Calm1 (calmodulin 1)
- Tspan1 (tetraspanin 1)
- Calm3 (calmodulin 3)

Genes annotated directly: located in, ISO (49):
- Ahnak (AHNAK nucleoprotein)
- Akt1 (AKT serine/threonine kinase 1)
- Ano5 (anoctamin 5)
- Bin1 (bridging integrator 1)
- Camp (cathelicidin antimicrobial peptide)
- Cask (calcium/calmodulin dependent serine protein kinase)
- Cd81 (Cd81 molecule)
- Chmp4b (charged multivesicular body protein 4B)
- Clec16a (C-type lectin domain containing 16A)
- Clstn1 (calsyntenin 1)
- Cracr2a (calcium release activated channel regulator 2A)
- Epcip (exosomal polycystin 1 interacting protein)
- Flot2 (flotillin 2)
- Gprc5a (G protein-coupled receptor, class C, group 5, member A)
- H1f1 (H1.1 linker histone, cluster member)
- Il1b (interleukin 1 beta)
- Il1rn (interleukin 1 receptor antagonist)
- Kcnn4 (potassium calcium-activated channel subfamily N member 4)
- Lamp1 (lysosome associated membrane protein 1)
- Lamp3 (lysosome associated membrane protein 3)
- Lzts2 (leucine zipper tumor suppressor 2)
- Mvb12a (multivesicular body subunit 12A)
- Mvb12b (multivesicular body subunit 12B)
- Myo5a (myosin VA)
- Prkcz (protein kinase C, zeta)
- Rab34 (RAB34, member RAS oncogene family)
- Rab3b (RAB3B, member RAS oncogene family)
- Rab3c (RAB3C, member RAS oncogene family)
- Rab3ip (RAB3A interacting protein)
- Rab4a (RAB4A, member RAS oncogene family)
- Rhoa (ras homolog family member A)
- Rims1 (regulating synaptic membrane exocytosis 1)
- Slc1a2 (solute carrier family 1 member 2)
- Slc26a6 (solute carrier family 26 member 6)
- Slc9a3 (solute carrier family 9 member A3)
- Snap25 (synaptosome associated protein 25)
- Sprn (shadow of prion protein)
- Sri (sorcin)
- Stx12 (syntaxin 12)
- Stx5 (syntaxin 5)
- Stx7 (syntaxin 7)
- Stx8 (syntaxin 8)
- Syt8 (synaptotagmin 8)
- Tf (transferrin)
- Trappc14 (trafficking protein particle complex subunit 14)
- Vamp2 (vesicle-associated membrane protein 2)
- Vamp8 (vesicle-associated membrane protein 8)
- Vapa (VAMP associated protein A)
- Wdfy2 (WD repeat and FYVE domain containing 2)

Genes annotated directly: is active in, IBA (15):
Abo Abo2 Abo3 Andpro Cst5 Cyss Cyssl1 Ggta1 Glt6d1 Glt6d2 Glt6d3 P22k15 Slc34a2 Slc34a3 Ykt6

Genes annotated directly: located in, IEA (5):
Cd63 Rab32 Sod3 Stx6 Tsg101

Genes annotated directly: is active in, ISO (4):
- Cyth2 (cytohesin 2)
- Septin7 (septin 7)
- Comt (catechol-O-methyltransferase)
- Abcc2 (ATP binding cassette subfamily C member 2)
